Organism: Homo sapiens
Source: Harmonizome dataset Reactome Pathways 2024
Set type: pathway
Association: protein-pathway associations from curated pathways
Measurement: association by literature curation

Genes (22):
LPCAT3 LPCAT4 MBOAT1 OSBPL10 OSBPL5 OSBPL8 PLA1A PLA2G10 PLA2G12A PLA2G1B PLA2G2A PLA2G2D PLA2G2E PLA2G2F PLA2G4A PLA2G4B PLA2G4D PLA2G4E PLA2G4F PLA2G5 PLA2R1 PLAAT3

Gene set: Acyl chain remodelling of PS
Link: https://reactome.org/PathwayBrowser/#/R-HSA-1482801
